GO term: eRF1 methyltransferase complex
Species: Homo sapiens
Database: Gene Ontology annotations
Description: A protein complex required for the methylation of a glutamine (Gln) residue in the protein release factor eRF1. In S. cerevisiae, this complex consists of at least Trm112p and Mtq2p.
Identifier: GO:0035657
Synonyms: eRF1 MTase complex
Parent terms: is a methyltransferase complex
Aspect: cellular component
Evidence codes: IBA biological aspect of ancestor

Genes annotated directly (1):
- HEMK2 (HemK methyltransferase 2, ETF1 glutamine and histone H4 lysine): part of, IBA
